Organism: Homo sapiens
Source: GTRD 20.06 (part 8 of 16)
Method: at least one ChIP-seq meta-cluster of the factor in the promoter, -1000 to +100 bp from the transcription start site

Bound genes, continued:
BCAR3, ZNF426-DT, ENSG00000223653, PON3, ENSG00000280302, RNF26, AC002094.2, MIR2355, RNU6-862P, TERF1, DDIT4-AS1, PRKAA2, RGL4, CASP3, LRRC37A17P, RPS6KA5, UBA7, OXTR, AL356130.2, ENSG00000231569, ENSG00000231243, PGBD1, CUL7, HDAC7, DGKA,
EMC6, EIF4A1, NKX1-2, ENSG00000237528, SAMSN1-AS1, MED13L, MACROH2A2, ENSG00000234688, BX323046.1, TRAJ32, HMGA2, RNU1-31P, HSPE1P27, RALGAPA1P1, AC022726.2, OR4C3, NAGLU, RNF34, SLC39A8, FASTKD4, ABTB2, C6orf163, AC007405.3, SLC16A10, TIAL1,
PIGBOS1, TMEM9B, MMP13, RNU4-89P, PGR, MC4R, PAX2, ENSG00000224479, SLC10A5P1, CFAP43, TMEM39B, FAM90A24, ENSG00000259632, SRRT, ENSG00000279648, HS3ST2, MIR5704, MIR3908, VWA1, ENSG00000249881, MIR549A, ENSG00000244255, LOC101927825, ABCC12, LINC02546,
RHOC, AL078581.3, AMZ2P1, SPEG, FGFR3P6, FOXJ1, RPL10, ENSG00000260450, AATBC, CDC25B, LOC124902439, NUMBL, GGA3, XRCC5, CPS1, ENSG00000279073, ENSG00000174680, DMWD, ENSG00000268869, DAB2, RNA5SP88, ENSG00000258500, TCF20, NEPRO-AS1, TMEM91,
GLB1, TEX14BP, RN7SL516P, AC027698.1, CDK5RAP2, AHCYP4, NUDT14, CNPY1, AC113398.2, AC116312.1, SNTG2, SUSD2, MED4, ENSG00000254479, AC107021.1, MIR153-2, PNISR, AL158166.1, PDPR, SNORD17, UFSP2, INTU, COL20A1, HCP5, CYP1B1-AS1,
AC074138.1, RNU6-1135P, RPS6KA6, STAT4, LRRC8C, AC022613.2, ENSG00000230294, MIR548AK, LOC105370103, ENSG00000254271, NAA40, SMTNL2, MAP3K21, AC068594.1, SEMA6C, KRT18P15, ENSG00000253172, HNRNPH2, AC011455.1, ZNF358, ENSG00000235150, ATP2A2, RPL22P19, FENDRR, RPS3AP11,
ENSG00000226933, PYCR3, ENSG00000254692, LINC00945, IRAG1, PPP2R2C, RNU6-1333P, SMCR5, S100A10, RTN4RL1, AC006566.1, EIF3M, ENSG00000159239, AC068993.2, RPS26P31, RPL23P3, KHSRP, CXCL16, GFRA1, UBQLN3, LINC02669, SCRT2, RNU6-1005P, ENSG00000236691, ENSG00000278969,
SPATA32, AP006333.2, ENSG00000258153, UTP15, ENSG00000249967, EPC2, ENSG00000257920, AC062015.1, CD86, IST1, AC026770.1, VN1R1, ATOH8, LOC105372143, ZBTB11-AS1, RPS6P3, SNX29, TMPRSS11E, CHST3, FOS, GPRC5B, RPL5P24, PCTP, AP002360.2, LRRC46,
RGS18, MRPL2, MCPH1, RNU6-1318P, ANKRD45, AL031773.1, DDX59-AS1, CBX1, AL929236.1, ACD, SNORD83B, EIF3FP3, ZFX, MIR1302-1, MPHOSPH6, NDUFB7, AC009407.1, ENSG00000256417, FAM53B-AS1, THAP12, MSLN, USP42, EP300-AS1, H3C10, PCCB,
TWF2-DT, SDR42E1P2, EGR1, NT5DC1, AC104564.4, GTPBP3, ZNF208, AC098850.2, TXNDC17, NLRP7, EP400, MLF1-DT, CAMTA2, FBXL16, UBE3D, RUFY1, ENSG00000204429, KIAA1191P2, ADAM33, ENSG00000279939, AP5S1, ENSG00000228144, SCARNA21B, ENSG00000274605, LYZ,
AOC4P, LOC100419318, RNU6-323P, MIOXP1, MIR5093, ENSG00000243864, ENSG00000222604, AC108673.2, LINC02366, ENSG00000234265, BMERB1, KCTD10, TBC1D12, SNORA11F, COMMD5P1, ENSG00000232807, CCDC28B, AL445237.1, AL606834.2, GYG2P2, AC104984.5, SCARNA12, ENSG00000203435, IGSF23, MTM1,
ENSG00000234107, LINC01451, ENSG00000249996, PPA1, PWWP3B, RPL21P37, OTUD7B, NAAA, WNT7B, AVPR1B-DT, ENSG00000258051, RHBDF1, ENSG00000237977, ABHD18, ENSG00000241640, LOC101927143, ENSG00000279219, NEURL1, ENSG00000276233, AC007996.1, MMACHC, RABGEF1P1, TST, TMEM62, AQR,
ENSG00000274154, FKBP15, AHSA1, ENSG00000254124, COL7A1, ENSG00000256672, ENSG00000250400, ENSG00000234890, CAP1, IP6K3, MPC1L, LOC100533727, ENSG00000267120, STK24, SIX1, ALAD, SRBD1, LOC107986208, ENSG00000232750, AC015712.7, TMEM175, SERINC4, ENSG00000232951, NEUROD1, ZNF658,
RNU6-520P, COPS7A, FOXK2, LINC01145, ENSG00000236347, LMX1A, AC027702.1, AC087289.4, EEF1B2P2, AC007795.1, ALDH7A1, MESTIT1, RN7SKP253, LINC03016, MIR4766, ARSJ, MKX, KLHL25, ENSG00000228700, ENSG00000214759, LINC00460, AC092687.2, LINC00410, PIM2, KRTAP4-4,
RPS2P28, ENSG00000275033, RNU11-5P, WFIKKN1, ELAVL3, ENSG00000238141, RNASEH2B, PSKH1, TCAF1, PPP1R37, EIF1P5, RN7SL73P, CLPSL1, RN7SL606P, PPP4R3B, TRBV6-8, ENSG00000219159, MTND2P18, LOC124906002, EDRF1-AS1, MIR577, ENSG00000268412, SNORD56B, MAGOH, ILF3-DT,
RNU2-15P, MIR6504, AC107980.1, STARD4-AS1, AC020910.5, ENSG00000269035, ENSG00000262470, ENSG00000223586, ALG1L2, AC073964.1, MYC, AC073525.1, AC083864.1, ZDHHC1, CLK1, COL4A1, ARRDC4, GTF3C5, ENSG00000254789, CACNA1A, AC128707.1, FSCN1, NLGN2, TNPO3, AC130404.1,
LINC02758, KSR2, TUBE1, INCA1, ENSG00000259347, OR2A7, FAM111B, TBC1D9B, AC012038.2, THAP1, AC009812.1, LINC00604, AL161772.1, EI24, FJX1, AF213884.3, DHDH, ELOCP22, ARMC7, TRGV8, PLAGL1, ENSG00000257345, RNU6-564P, GMPPB, ENSG00000243993,
RNU6-1316P, GORASP1, BTBD2, PABPC5, SLCO5A1, ENSG00000224897, RIMKLB, FOXO3B, ENSG00000234997, CAPZA2, ACER1, SNX13, SHISA7, BTG2, AL390061.1, TRIR, HMGB2, ABTB1, BRD7P5, ARPC5L, TEX38, TRIM50, RNASE1, RDH5, LOC105371887,
GNAZ, CFAP251, LOC124900439, ENSG00000271495, C1orf220, ENSG00000232848, ENSG00000250622, AC017076.1, ENSG00000236269, OSBP, NIFKP1, KGD4, RN7SKP153, CCDC171, RNU6-992P, AL158817.1, C20orf173, ENSG00000280168, ENSG00000226967, ENSG00000234844, DYNAP, RNU6-1332P, KRT19, FAM120AOS, MSI1,
LINC02772, ISOC1, PAIP2, DST, RPL15P4, ENSG00000237398, MIR5684, CBLL1-AS1, SNCAIP-AS3, FAM135B, CNST, DDX39A, REEP6, FAM133FP, POC5, ABCC5, AP001007.3, NRIP1, BLOC1S4, PROM1, MTERF4, NAPB, MYO1H, ENSG00000278992, ENSG00000237645,
KCNAB3, LOC124901075, MIR572, ENSG00000270560, AC132217.1, BPIFB6, OR7E106P, LINC00668, ZNF22, ENSG00000213539, REG1B, AC005823.1, MAP3K2-DT, RALYL, MIR3181, BEND3P2, ACAD11, ENSG00000267422, SULT1D1P2, ELL, USP18, DNAJC13, AC020917.2, ST13P9, ASCC1,
BAK1, ENSG00000204403, MIEN1, PTGR1, GASK1A, ENSG00000251940, MRPS15P1, IL17RD, ENSG00000259544, CCNO-DT, RNA5SP481, ENSG00000217680, AL031275.1, ATAD3B, MIR3143, LINC01233, SNORA22B, AC010273.3, RBM28, AL139407.1, TRPC6, SMG1P7, IL36B, LOC124904382, CCNG2,
AC128709.1, ODAD1, AC006141.1, LOC100422513, RAP2CP1, MTND4P28, ENSG00000255432, RNU6-500P, LOC101926948, ANAPC15P2, AP005329.2, TMEM252-DT, RC3H1-DT, MIR6771, LINC01229, CCN2, RAD54L, NALCN-AS1, ENSG00000235550, CPA2, ENSG00000264860, GDAP1, AC068987.3, ENSG00000259515, BCL7A,
NUDT4, ANAPC2, NKD1, LOC101927608, ENSG00000270861, LINC00112, ENSG00000228141, TRAV25, AL356489.1, HNRNPUL1, AC126696.1, CCDC183-AS1, ARL4A, AL033384.1, AC136698.1, CTAGE12P, SMG1, RFX7, ENSG00000214465, RNU6-1285P, DENND6A, ATAD3A, NRF1, AP1M2, ZNF566,
AL353651.2, DSCC1, AL360091.3, MAD2L2, ADGRA3, HEATR5B, EPHA8, ENSG00000255909, PLA2G7, SLC35A3, LOC124903956, AC018552.2, ENSG00000270413, SPAAR, ENSG00000258184, AC107308.1, CREB3L2, AC008083.2, CENPA, TUT1, NCOA2, ENSG00000272679, PSMB9, CCR9, ENSG00000259474,
LINC01431, PGLS, SLC25A16, RPL12P24, ENSG00000232554, TP53BP2, SNORA73B, ENSG00000271025, BFAR, KRT18P26, METTL21A, HOXC6, BRWD1P3, ENSG00000255296, RPN2, HESX1, PART1, AC105227.1, RNA5SP288, LINC01819, AL138787.2, KIFBP, IGLV1-47, ABCC13, GAREM1,
ODC1, HAUS6P1, UBE2R2-AS1, ENSG00000265593, ENSG00000215127, AP000892.1, SMUG1, ENSG00000224505, NQO1-DT, LINC02704, ENSG00000279637, COL25A1, SV2A, PPFIA1, ENSG00000257767, AC064807.4, TSSC2, PPT2-EGFL8, AC093074.1, CIB1, IRX4, MARCO, AC092447.4, AP001330.4, H2BC9,
LBH, AC010907.2, RNA5SP482, ATP5MFP2, COMMD5, AL021408.1, ENSG00000259010, MIR548O2, ENSG00000225209, CR1L, IRAK1, SYNE3, ZNF71, ENSG00000248685, NNT, GINS1, KCNJ13, ENSG00000213157, HMGN2P26, ENSG00000235619, RAPGEF6, RFX2-AS1, ADAM21P1, RNU6-1299P, NREPP1,
ENSG00000145075, POLR3C, RN7SL204P, AGAP11, WDR31, ENSG00000144158, CCNDBP1, GDPD4, AC011495.3, ENSG00000272525, SH3RF2, UQCC5, FEZF1-AS1, ENSG00000225442, ENSG00000244211, ENSG00000279638, SRPK2, KATNIP, ENSG00000231978, SLC44A1, PARAIL, SOX1-OT, LINC00484, AL360169.2, BX322559.1,
NOXRED1, DDX11-AS1, ENSG00000248426, SHC1, CABCOCO1, ENSG00000258038, ENSG00000253691, RAPH1, IGHV3-13, LINC00656, XIST, PSMD11, EEF1B2P8, AC006017.1, AC013403.2, ENSG00000230558, IGLV3-17, ZNF706, RNU6-601P, FAM217B, HAMP, B9D2, GALM, LOC100506474, ACO2,
LOC100287539, RNU6-313P, RN7SL310P, AC011815.2, ZNF100, LINC02480, RN7SKP288, LDAF1, CCS, ENSG00000232457, ENSG00000280347, CREB3L1, RAN, ZNF418, ENSG00000283352, MIR1260B, PPIAP88, LINC02098, NHSL2, TNS3, TMEM92, F10, ENSG00000264300, VWA8, AIP,
DAG1, AC055758.1, CTNNB1, CLDN7, HENMT1, SSTR5-AS1, AC007029.1, ERICH6B, AP000766.1, RLIMP2, SAMD12, PDCL2, SPEF2, GPR25, SEPTIN7, EEF1A1P35, PCSK1N, ENSG00000250750, ENSG00000250039, ENSG00000243538, PPIL4, PGGHG, NTN1, EXOC8, ELP4-AS1,
ZNF862, ENSG00000258960, ENSG00000254442, AL158163.1, RBMY2OP, SEC24B, DOLK, OR5H4P, ENSG00000258734, ENSG00000228242, AC015674.1, WNT5A, KDM5B, HOXA2, AC084782.3, ENSG00000273179, RPS20P17, WDR89, AP4S1, STX5-DT, ZNF598, AP001198.2, ADAM18, Z92544.2, AC068790.5,
ENSG00000249976, RTBDN, ZNF585B, KCNS1, LCE3D, ENSG00000256640, TMED3, CTNNBIP1, ENSG00000105889, ENSG00000258101, ENSG00000229407, GARS1P1, ANK3, RNA5SP469, MYO6, BUD31, ATP5F1A, DDX18, TTC23L, AP000763.4, PCLO, TMEM94, SSBP3P5, AC078776.1, ENSG00000141979,
SNTA1, DNAL1, CALY, ATG4A, MRTFB, CHST5, RBP2, SAG, ANGPT1, MIR2053, E2F1, AACSP1, ENSG00000258077, MIR6796, AL157832.1, AL592431.1, ENSG00000272967, MAPK6, ENSG00000249019, CUL5, ENSG00000267858, RBMY2JP, AC024267.5, ENSG00000283393, ENSG00000260005,
ENSG00000230604, ENSG00000269588, AL360268.2, ENSG00000232503, LINC02123, ENSG00000250118, AC020719.1, CCL27, RPL31P30, GNAT3, MYL6B-AS1, LOC124900324, TEP1, MARS2, LOC105378333, PLA2R1, ENSG00000253173, ENSG00000249129, LINC00578, MIR582, TPM2, CNPPD1, RNU6-819P, RNF8, MIR4773-1,
TRIM36, ENSG00000237217, LOC124900349, MRPS31P1, PHLDA1-AS1, SSH2, HYAL2, RPL7P45, KMT5AP3, ENSG00000229532, HSPE1P28, AC116025.2, MAT1A, CFAP210, LOC105374910, AL023803.2, SYT6, KRTAP1-1, MIR3713, PCGF5, MRM3, ENTREP2, ENSG00000249305, NINL, SNRPB,
AS3MT, AC068491.3, PDK2, LEKR1, RN7SL302P, SEC14L5, ENSG00000279397, PDE1B, RNA5SP177, MAP7D2, ENSG00000224344, USF3, PHLPP1, DGUOK-AS1, ENSG00000268751, LINC02572, ENSG00000256852, PPM1L, NID2, ENSG00000260219, ENSG00000232422, CD177, CENPM, OR1J1, TP53TG3GP,
NUP42, MDS2, RIPOR3-AS1, ZNF608, AC004543.1, SBK1, MIR573, AC008750.5, SERHL, AL391834.2, AC139768.1, PTCHD4, AC023669.2, DHX16, AC006369.2, TSG101, PSMD2, KRT89P, ENSG00000225094, PDXK, EVA1CP6, TMPRSS3, ENSG00000248909, LINC02035, KEAP1,
RPL19P18, MALAT1, ENSG00000186448, MUL1, AP002761.2, ENTPD2, RPS10P8, LOC107984574, ENSG00000259238, AC009163.6, C11orf24, MIR6729, SRPRA, LOC101929566, MYO9A, SOX7-AS1, LAP3P1, EIF4A3, LINC00871, PRPS1, ENSG00000264350, KIAA0825, CXCL10, RNU4-32P, ENSG00000260375,
ALOXE3, MAP2K1, LINC01926, AC115102.1, ZNF702P, DOK5, LYRM4, KRT8, RPS2P51, CCDC107, LANCL2, SDCBP2-AS1, VRK1, ENSG00000224069, PHLDB2, AP003064.2, FAM110B, GPR18, BSPRY, MAGEB1, SMAP1, QRICH1, AC079171.1, MIR4300HG, DDN,
ENSG00000224159, AL358115.1, ECI2, RPS29P25, AC018697.1, AL512347.1, KATNAL1, ZEB1-AS1, IL17REL, MYCBP2, TTLL12, ATAD2B, NCOA6, RN7SKP256, ENSG00000225098, DPY19L2P2, SLC22A20P, SFTA1P, LOC100420899, KCTD7, IGLV2-28, AC135279.4, LINC01886, ADAP1, CLDN19,
SYNE1, CAVIN4, FLACC1, ZNF777, ATP13A5, AC096536.2, TAS2R10, KRTAP23-1, AC007036.2, AC005244.2, AC027688.1, MIR5011, PYGM, AC010451.2, LOC124900890, ENSG00000230428, RANBP3, ZGLP1, LRMDA, CEP112, ZNF8, ENSG00000214889, ACOT7, ENSG00000223751, ARMC10,
ANAPC4, AC018695.6, ZNF496, CACNA2D2, NOL12, ZNF83, AKR1C7P, TRAJ24, PHKG1P3, RNA5SP393, ENSG00000225857, ENSG00000256171, GP2, KIAA0319, ENSG00000268723, C5, SIGLEC14, RAP1GAP, MIR455, JUP, RETN, POLR3B, RNVU1-19, AC108066.1, FOXI1,
TRIM6, CHMP6, ENSG00000215572, ENSG00000227383, LINC01802, AC136475.9, LINC01999, RNU7-18P, AC006058.3, DENND6B, DGCR8, MVK, SLC1A2-AS2, ENSG00000273586, CATSPERG, AC008764.5, AC084357.2, PYGB, RNU4-72P, LINC00393, HLA-DPB1, SNORA28, LINC02312, ZNF843, YAP1-DT,
AL161729.3, AC012409.4, NCOA4, AC025752.1, NEK8, GOLT1A, TNS4, FBXO39, RNU6-628P, RN7SKP30, LINC01300, ENSG00000274775, ZNF57, KDM4F, RNVU1-28, AL391869.1, HNRNPDL, C19orf12, WDR90, AC005785.1, LMTK3, ENSG00000225807, ENSG00000256913, ENSG00000243832, ENSG00000216364,
AC121764.1, LOC124900559, SYNPO2L, MT-TC, SLU7, ENSG00000234775, NEUROG2, TRRAP, KCNK4, ENSG00000234772, LOC105370941, ENSG00000259389, ENSG00000256164, LSR, P2RY11, FGD2, AC245100.6, ENSG00000235290, ENSG00000267779, ENSG00000248121, FAM149DP, KRT37, C2orf69P1, HEATR5A-DT, PTH2,
CALU, CACNA1C-AS4, C11orf98P1, TDRD3, TAF4, SKI, GOLGA2P11, AC018521.4, MIR8063, CNN3, ENSG00000231245, SIRLNT, RNF151, RNU7-151P, TPTE2P7, PPP3CB, PKMP3, KBTBD12, ZNF708, RPL32P20, EYA2, ATP6V1FP1, RNY3P1, AL138916.1, TCTN3,
SCARNA11, ENSG00000187534, AC016700.3, ENSG00000279785, DMGDH, ENSG00000278655, MIR646, MIR548F1, RNU6-409P, CNPY4, LOXL1-AS1, ZBED8, AC008608.2, EPGN, GCNT7, AL139023.1, RN7SL484P, NPC1L1, ZNF836, AL391988.1, AL158801.3, ENSG00000259304, FASTKD3, LYSET, LOC124902723,
IMPA2, DCLRE1A, HSP90B2P, NEUROD2, ATG12, EEF1AKMT1, ENSG00000267852, TNNT2, HAGLR, PRPF38AP2, MIR3975, ENSG00000229900, RN7SL692P, LOC101927727, ENSG00000234460, ENSG00000269028, AC034226.1, GIMAP7, RNU6-826P, AC016716.2, ENSG00000231566, AC127024.2, AP000808.1, ENSG00000230124, TEX19,
MED16, ENSG00000211513, LONRF3, RNU6-144P, EIF3I, ENSG00000283295, CRISPLD1, HSD17B7P2, FIGNL2, TUFT1, LINC01901, ENSG00000278144, LOC100420053, FGFR3P4, HSPE1, STRIP1, GART, ENSG00000226441, AC005609.5, VDAC3, RPL6P14, MTCO1P54, RN7SL645P, PRADX, SSPN,
NR5A1, SLC22A1, COX16, ENSG00000236567, PEX6, PKHD1, ENSG00000244730, ENSG00000213440, ENSG00000256725, AVIL, AP002770.1, KPNA3, PCED1B-AS1, LARP4B, MYO19, SLC22A9, GSDMB, IGSF1, HECTD1, GLE1, ACAD8, SCPPPQ1, OR2F2, LOC100421385, ENSG00000275875,
OR2W3, ENSG00000279306, AC090912.3, ZNF662, RPL9P17, AC129492.2, GCLC, AP002893.1, DDX46, SLC34A3, AMFR, PCGF3-AS2, ENSG00000232044, ENSG00000255727, EIF5B, ENSG00000233830, PDIA3, AC079943.1, CCDC47, OR2W1-AS1, RBM15B, FANK1-AS1, LINC02498, PKD1-AS1, TMEM278,
OR51V1, LINC03041, ENSG00000215004, WDR5B, AC011510.1, SSU72-AS1, CHD1L, RNF217-AS1, PARD6A, ATF6B, LOC105375556, AC022098.2, DNPH1, C19orf73, RSPH1, MIR27A, FLOT2, LINC02944, PTP4A2, ENSG00000227183, ENSG00000257319, EXOSC6, COL8A2, RN7SL82P, ENSG00000274430,
LOC100129923, BIN3, AC091057.4, NFU1, FAM86JP, SLC3A1, MS4A18, CYSLTR2, HSPA1L, CTSK, ENSG00000224760, YIPF1, SLC33A1, ENSG00000256810, ENSG00000199480, LOC730098, STPG2, AKAP17A, AC016027.2, ENSG00000103472, LOC652549, ENSG00000233529, ENSG00000270604, TAPT1-AS1, PIEZO1,
ZNF726, THBD, LOC100420347, RNU4-48P, EIF3J-DT, CYP2U1-AS1, FNIP1, SPECC1L, ENSG00000248996, NCBP3, VPS33A, AC006357.1, RPL21P96, LINC01630, ENSG00000235062, SNORA66, RPGRIP1, ENSG00000247853, TJP1, APOC1P1, LOC100420790, ENSG00000234425, ENSG00000278959, TMEM273, LAIR1,
SCG5, ENSG00000257275, RN7SL173P, AP004609.3, AIFM1, ENSG00000269580, GPATCH2, FBXO9, ENSG00000279753, ENSG00000235616, ENSG00000261429, LDLRAP1, ENSG00000231210, GNAL, AC110597.3, INTS14, ENSG00000267648, ENSG00000229546, SNORA9, ACTA2-AS1, RPL18AP6, AL713851.2, ENSG00000261471, ENSG00000253013, AC114341.1,
SCART1, ENSG00000235636, AC078852.2, ENSG00000259586, LIFR, RNA5SP422, LSG1, LINC02511, PRSS56, DSN1, ZNF644, AC005082.1, ZNF527, AC011474.2, ENSG00000258998, AOPEP, NPPC, EEF1A1P49, CHRNA10, ENSG00000273291, ENSG00000271318, ENSG00000258656, ENSG00000201715, AC068533.3, ENSG00000227141,
TEN1-CDK3, MIR1289-1, RPL9P25, UNC5D, LOC124900339, ST13P17, ENSG00000233542, MANBAL, GRINA, ENSG00000244065, ROR2, ENSG00000279393, ENSG00000279631, ENSG00000283445, SPPL2B, SACK1E, RNU6-969P, RNU4-59P, LRRC14B, IFTAP, ZNF697, ENSG00000263873, ENSG00000259078, MIR6859-1, COL14A1,
LOC101927410, ENSG00000267324, MIR3690, ENSG00000239736, HIKESHIP3, ENSG00000273961, MACROH2A1, KTN1-AS1, PDS5B, BID, SAMD7, VSIG2, LOC400026, TRAPPC2L, LOH12CR2, LINC00336, PNRC2, ACSM4, ENSG00000279528, AC009487.3, ENSG00000259630, ENSG00000214269, ADGRA2, KCND2, KIAA1143P2,
ENSG00000267432, AC020659.2, ENSG00000267334, RPS7P12, LOC100421347, AL050343.2, PRICKLE1, GNAO1-DT, DPH5, ENSG00000179141, OBI1, ENSG00000271581, ITGA7, CASTOR2, RPL6P2, MIR4513, AC093152.1, ENSG00000230021, ENSG00000224003, FGFR1OP2, AC104066.3, ENSG00000229792, MTCO1P18, GTF2A2, ZNF56P,
CHKB-DT, RPL21P90, PTPN23-DT, ENAM, TLCD4-RWDD3, LOC100132659, IHO1, HMGB3, LINC00343, AC010761.2, ENSG00000267336, AC090116.1, ANKRD34C-AS1, ENSG00000225613, AC106864.1, RBMS3, EPC1-AS1, NDEL1, RNA5SP276, OR2D3, AC002310.2, STARD13-AS, MIR3187, ENSG00000271230, AC002059.1,
ELP6, ENSG00000257405, TLE3, RTF1, ZNF621, AC090617.2, ENSG00000237923, ELP4, SDS, PLXNA4, PLA2G12A, C8orf48, TRAV10, C1GALT1P3, GAPDHP53, SNRPG, TRAV41, ICOS, UBALD2, ENSG00000267712, ENSG00000235510, MRTO4, HOXA-AS3, LOC124900560, AL132655.3,
MRAS, RN7SKP225, FAM20B, UNC45B, ENSG00000257680, ENSG00000222030, ENSG00000248767, GNRH2, ENSG00000237323, ZHX3, AL031595.2, ENSG00000254607, YTHDF1, AC131094.1, PDCD10, ENSG00000237194, PTPRB, RN7SL234P, AC009055.2, ENSG00000251026, AL590302.1, ENSG00000218996, PITPNC1, ZNF606, SPAG1,
KLHDC7B, LARP1, ENSG00000277469, RNU6-211P, ENSG00000237550, AC026124.2, MMD, MIR1275, RNU6-714P, AL133481.1, AC020978.7, GALNT1, PIK3R5-DT, GPX2, ENSG00000274594, LINC02774, ENSG00000257503, BORCS6, MIR3167, SLC22A4, MAP2K2, ST6GALNAC3, ENSG00000225979, LINC01010, LOC107986163,
AC009262.1, BCAN-AS2, ENSG00000242687, AC092376.2, AC011726.2, MAST1, PNPLA6, ERLN, AL391097.2, RN7SL664P, MBL1P, ENSG00000266009, XRCC3, CYTOR, AL021707.7, SLIT2, ARL2BPP10, SCAANT1, ENSG00000220804, ENSG00000279126, ENSG00000274874, HMGB1P17, ZNF181, ENSG00000280407, ARSD-AS1,
LRRTM1, LINC02983, GCAWKR, AC010768.2, ENSG00000254601, LINC01531, COG3, KRTAP1-4, LRRC8D, ENSG00000234142, IL27RA, SNORA6, AC008083.3, ENSG00000261559, NAXD, AP001432.1, AC004656.1, ENSG00000267487, ENSG00000279447, IRF9, RPL37AP9, NAA15, AL583856.2, AC005381.1, ENSG00000232646,
ENSG00000257954, ENSG00000279120, RPL4P6, MAOA, PCBP4, DAAM2-AS1, TMEM139, ENSG00000237251, MIR9500, ENSG00000244668, ENSG00000256346, SUMO2P12, FRG1CP, POLN, EEF1A1P31, MICB, CCSAP, MIR193BHG, PLCB4, ENSG00000234770, LARGE1, NBPF26, AC016405.2, ZNF607, YTHDF3P1,
ENSG00000269009, ENSG00000225625, TDO2, AC008945.1, STPG3-AS1, KRTAP13-5P, TDRD12, HBG1, B4GALNT1, PTCD2P1, KRT18P37, ENSG00000271547, FAM3A, LOC105374235, ENSG00000270204, ENSG00000237685, TAS2R1, FAM171B, VAMP2, RN7SKP283, HNF1A, GSTM2, AL592295.4, RNA5SP268, EXOSC7,
ENSG00000259374, PSMA2, DIRC3, CYP3A5, AL049840.4, MOAP1, ENSG00000233483, ENSG00000267264, ENSG00000235848, COLGALT1, CDKN2D, AC004771.4, ENSG00000274170, TRBV7-3, SBF2-AS1, ENSG00000279923, PEX11G, UPF3A, ENSG00000228231, RNU7-19P, C2CD3, GINM1, ARL6IP6, RN7SL597P, AL353811.1,
ENSG00000248235, CSE1L-DT, NDRG1, PPP2R5B, ENSG00000200708, RINL, AKR1B15, VPS37C, LINC01028, ADAT3, PCOLCE-AS1, RPL3, KICS2, AC013546.1, ENSG00000258722, PDE4DIP, PTOV1, RNU6-85P, COX6CP14, ENSG00000257407, LOC107984918, KRT18P43, GMIP, ENSG00000224713, RNU6-606P,
ENSG00000256134, SEPTIN7P13, LOC100422627, ANP32B, ENSG00000203531, LOC124906892, ENSG00000200091, LOC102724768, AP001476.2, DHX29, RN7SKP7, BDP1, C8A, BTRC, ENSG00000267592, ENSG00000215881, AC017002.1, OR6A2, PTPRC, CDK11A, MIR302CHG, VWC2, COX10-DT, ATP6V1G3, DNAJB8-AS1,
RN7SL78P, FH, ENSG00000249460, DNM2, TSPAN18-AS1, RPN1, RNU6-1271P, RAPGEF5, RNU6-1129P, CIB2, B3GNT7, AC112242.1, RNU7-103P, ACADL, SNORD114-26, BSG, EFCAB14-AS1, ZNF324B, MGAT5B, MRPL52, ENSG00000225675, RTN3, MIR4503, RNU6-1102P, ENSG00000254811,
UQCC2, BX640514.1, PDZK1IP1, RNU4-60P, CRELD2, LINC02268, ENSG00000234690, ENSG00000258901, ENSG00000226954, DNAL4, STPG3, NBPF11, USP15, SLC25A3, SPP1, AL132640.3, LINC02823, C13orf46, FLG-AS1, ACTE1P, RNU6-266P, ENSG00000273720, AC090692.1, VCL, ZNF214,
SNORD14B, ENSG00000255734, LOC124902769, RNASE10, ENSG00000165121, ENSG00000263293, ENSG00000279850, RNU6-629P, ADAM12, ZNF48, AC100848.1, LOC100420057, RNA5SP444, ENSG00000122043, ERICH1, DDI2, ENSG00000229519, KRT18P21, ENSG00000213205, ENSG00000277670, ZNF530, ENSG00000283064, NEK7, KIF27P1, LINC02168,
PCDHA4, PPP3CA, MEX3A, ENSG00000278499, NLRP3, ENSG00000236500, PCBP2-OT1, CLDND1-AS1, STAC, RNU6-982P, RANGAP1, AC097065.2, ENSG00000280304, AC010201.1, ENSG00000232406, AL691482.3, ENSG00000237363, ENSG00000236323, ZNRF3-AS1, LOC124903770, RAD52, SLC10A4, CLCN2, ENSG00000278918, RN7SL521P,
RNF149, HMGB3P18, LOC100506551, RNF225, E2F3, RNA5SP47, ENSG00000237876, CALM2P4, AL500522.1, REV1, TBCCD1, ENSG00000249755, MOB1A, FAM151A, H2AC16, PGLYRP2, HUS1, RIDA, ENSG00000229567, NMI, LINC01736, RN7SKP118, ENSG00000259300, EIF3LP2, RPL31P2,
ENSG00000229190, KCTD13, EEF2KMT, LARP7, MT1F, ENSG00000227491, PDGFA, AL356309.2, AC008581.1, KIF16B, ENSG00000225496, TRBV19, POLR3DP1, ABCA11P, AC005332.2, HINFP, GLRX3, LINC01206, THBS2, AC013286.1, SERAC1, ENSG00000225138, RAX2, APOB, ENSG00000271484,
ENSG00000223884, RIMBP2, AF001548.2, MTND4P29, OSTCP1, AC018635.2, RN7SL832P, RPL23AP21, ENSG00000233482, CYB561, AC005008.2, CD79B, MTHFR, CYCSP52, AC108037.1, TSPAN16, CDONP1, GLI4, ENSG00000267456, KRTAP10-11, ELOVL1, RTCB, LOC105371022, CGA, ENSG00000131885,
RNU6-923P, ENSG00000253760, KLK10, RNA5SP227, ENSG00000234477, HIGD2B, PDE6C, RNVU1-6, AC024257.4, ENSG00000259269, TSKU, MIR760, RN7SL369P, PRDM15, SACK1A-AS1, TRIM16, TENT4B, RNU6-871P, AP000769.2, FGFR1, CTF1, DENND5B-AS1, ENSG00000235695, ERICH4, ENSG00000233455,
ENSG00000248222, WRNIP1, WDR25, MAD2L1, AC131009.2, LOC102724434, TRBV6-6, ZNF141, GGT6, KIAA1958, RPL37, ENSG00000248587, NKX2-8, SEC11C, PDE4DIPP1, SUPT16H, CHMP1B2P, MIR548D1, HHAT, AL161756.1, ENSG00000242390, AC004973.1, NUDT19P6, ENSG00000242387, ENSG00000254853,
NENFP1, AC096631.1, IL16, RPSAP19, IGFBP7, MEX3B, KCMF1, KIR2DL1, ENSG00000244171, LINC01589, ENSG00000241305, ZNF688, IL2RB, TMEM235, THAP12P5, RBMS1, MBOAT2, IGHV3-33-2, ENSG00000226949, ENSG00000279333, ENSG00000258560, MS4A6A, RNA5SP369, MLEC, ENSG00000217404,
PEF1, SCDAL, PSMB8, RNF133, ZNF211, JMY, RPL15P11, ENSG00000243514, ENSG00000244649, AC078852.1, AC131391.1, FKTN-AS1, GTSE1-DT, FAT1, ITGB1, EWSR1, AHR, VCF1, DIS3L, ENSG00000261233, HYOU1-AS1, CWC22, ENSG00000279686, MTCO3P47, ENSG00000271500,
ENSG00000261420, RN7SKP152, GPRIN1, KCNK16, ENSG00000224916, POLG, MRPL57P8, MXD4, AC023078.1, POMT1, LINC01551, ATP8B1-AS1, MT-ND3, ATRX, AMDHD2, AC109322.1, LINC02106, LINC02671, MIR587, GPD1L, MPP1, OR7E14P, ASB1, TRIM22, ENSG00000253330,
LOC124903398, AP006437.1, NKX2-1, ENSG00000254455, AC134349.1, ENSG00000267166, ENSG00000254308, CGRRF1, HNRNPA1P49, ENSG00000249743, NAGA, ENSG00000254780, PTPRM, AC009137.2, ENSG00000270876, RN7SK, LINC01416, SCEL-AS1, ENSG00000225933, ENSG00000238077, ENSG00000271159, Z97192.1, GSTM1, DDIT4L, ENSG00000260658,
ENSG00000229723, LINC01559, RPL21P36, MCM10, ENSG00000258973, GNPDA2, TP53TG5, RNU6-1304P, RNU6-87P, AC092718.5, ENSG00000267517, CIDEB, AC138932.5, RNA5SP528, MIR4531, LINC01920, ABI3, SLC16A3, SLC10A1, RN7SL244P, EEFSEC, KLHL7, RN7SL217P, ENSG00000276496, ENSG00000269019,
CYYR1-AS1, ZNF461, VTRNA3-1P, ENSG00000213594, S100A13, PEX5L-AS2, RORA-AS2, RNU6-1257P, SATB1, GTF2F2, DNLZ, ENSG00000259746, ENSG00000219201, LINC01619, CSRP1-AS1, ENSG00000280229, EMC2, LINC01549, ENSG00000242925, ENSG00000271784, LINC01093, LINC01783, MIR449B, ENSG00000270619, AC087277.2,
HERC2P9, ENSG00000237166, KLHL17, CUZD1, NYAP1, MSH2-OT1, ORC2, ENSG00000254190, THRIL, AL161785.3, ADAMTS17, RARRES2P5, ENSG00000253569, ENSG00000229585, RPS19BP1, PCDHB18P, RTEL1, KRT18P31, LINC01946, ENSG00000265031, AL365361.1, GARIN2, BARX2, AP001107.5, ENSG00000279692,
ENSG00000236998, ENSG00000232946, LOC124900414, B3GALT5-AS1, SNAPC3, ANGPT4, AADACL3, MEIKIN, FHOD3, ENSG00000248019, PRMT2IP, AC009743.1, AC026785.3, AC084756.1, INSC, ENSG00000235351, RNU2-49P, ENSG00000225870, KRTAP2-3, UIMC1, OFD1, RICTOR, LOC124900441, CLDN11, LAMB1,
TBC1D23, CRK, ENSG00000229857, RPL39L, BCL7C, TECTA, AC121757.1, LRRC2-AS1, LMBRD1, KPNB1-DT, ENSG00000253777, AL121580.1, LINC01260, ABCC5-AS1, FAM90A10P, SALL4P5, ACP1, NAMPT, ORMDL3, AC021483.1, RNU6-240P, EPRS1, ENSG00000232627, ZNF526, FIG4,
AC022166.2, PFAS, RN7SL557P, ENSG00000260282, LINC02837, SNORA40C, ENSG00000215179, SIX4, ENSG00000259466, NLRP4, RNA5SP114, ENSG00000249795, ADRB3, PMS2P3, TGFBRAP1, BIRC8, GBX1, CDCA8, AL583722.2, TSR2, RFKP3, EBPL, ZBTB40, PRR23C, ARMCX6,
SCARNA7, ENSG00000241721, ENSG00000180019, ENSG00000229421, PNLIPRP2, PCED1B, MIR181D, ENSG00000251453, TIPE1, PLGLB2, RNA5SP39, LOC124904668, RN7SL679P, RGR, NSD2, ENSG00000125385, POLE4, ZNF474, MSL3P1, PCDHA9, ALKBH4, AC015923.1, ING2, ENSG00000069712, RAET1E-AS1,
PLA2G2C, ENSG00000227154, CFAP299, CCAR2, SLC51B, LOC124903099, PSMB10, KLHL2, TMEM50B, POM121, ENSG00000279220, AGPAT3, RNU4-70P, ENSG00000258636, H2AC6, P2RX5, ENSG00000255541, LOC105375826, ARHGAP5, LINC02395, KIF20A, ENSG00000277553, C1QTNF7-AS1, ENSG00000280262, SSMEM1,
CPXCR1, MELK, LINC02473, EFCAB12, ENSG00000225475, AL513534.2, ENSG00000259603, LOC100420765, AHDC1, PDXP-DT, ENSG00000243014, PHYKPL, CCNC, ST3GAL6, CDYL-AS1, CTBP2P4, LDB3, AL670729.2, SVOP, TTC7A, LOC124903590, MIR454, ENSG00000267426, ENSG00000258675, VWA5B2,
MAPK4, ENSG00000240695, ENSG00000235108, LOC105369515, LBHD1, KLHL5, ENSG00000232896, LYL1, MINPP1, CRIPTO3, ENSG00000267088, RFX5, CD70, MIR1302-5, LOC105370781, ENSG00000233850, HBS1L, ENSG00000233847, NKX6-2, MIR30C1, SPG11, TSPAN1, RNU6ATAC26P, SIL1, NUTF2,
PTK7, UGT1A7, ALKBH8, CCR8, SMC2, MEIOB, AC107294.3, HACD1, ENSG00000228956, ENSG00000227036, EIF1AD, KCNC1, ZNF626, ENSG00000141028, C1QL1, CCDC190, AHCY, MIR3170, LMX1B-DT, ENSG00000249047, AF111169.2, LOC124900537, ENSG00000258887, STARD5, AP000146.1,
ENSG00000267261, ENSG00000226005, IGHJ1P, ENSG00000227018, MAF, ENSG00000273009, LOC124904686, ENSG00000270110, BHMT, AC103409.1, TPGS2, THOC5, PRKAR1A, BICRA, KLC1, ENSG00000250344, FKBP11, ENSG00000176007, CLEC2A, RAB33A, ENSG00000255379, ENSG00000234174, ENSG00000279133, CYP2D6, NDUFB10

Factor: FOXA2 (forkhead box A2)
